# alpha-1,6-mannosylglycoprotein 2-beta-N-acetylglucosaminyltransferase activity

Organism: Arabidopsis thaliana
Source: Gene Ontology annotations
Aspect: molecular function
Evidence codes: IBA biological aspect of ancestor; IDA direct assay; IEA electronic annotation

Catalysis of the reaction: UDP-N-acetyl-D-glucosamine + alpha-D-mannosyl-1,6-(N-acetyl-beta-D-glucosaminyl-1,2-alpha-D-mannosyl-1,3)-beta-D-mannosyl-R = UDP + N-acetyl-beta-D-glucosaminyl-1,2-alpha-D-mannosyl-1,6-(N-acetyl-beta-D-glucosaminyl-1,2-alpha-D-mannosyl-1,3)-beta-D-mannosyl-R.

Genes annotated directly (1):
- AT2G05320 (beta-1,2-N-acetylglucosaminyltransferase II): enables, IDA PMID:11229321; IEA; IBA

Identifier: GO:0008455
Synonyms: alpha-1,6-mannosylglycoprotein beta-1,2-N-acetylglucosaminyltransferase activity
Parent terms: is a acetylglucosaminyltransferase activity; is a catalytic activity, acting on a glycoprotein
